Organism: Macaca mulatta
Source: Gene Ontology annotations
Aspect: biological process
Evidence codes: IBA biological aspect of ancestor; IEA electronic annotation

Genes annotated directly (2):
- SLC25A19 (solute carrier family 25 member 19): involved in, IEA; IBA
- SLC44A4 (solute carrier family 44 member 4): involved in, IBA; IEA

GO term: thiamine pyrophosphate transmembrane transport
The process in which thiamine pyrophosphate is transported across a membrane.
Identifier: GO:0030974
Synonyms: thiamin diphosphate transport; thiamin pyrophosphate transport; thiamine diphosphate transport; TPP transport
Parent terms: is a quaternary ammonium group transport; is a organophosphate ester transport; is a thiamine transmembrane transport
